Organism: Homo sapiens
Source: Enrichr library Rummagene kinases
Set type: gene sets mined from supplementary tables of open-access papers
Resource: https://rummagene.com/

Genes (20):
- ASXL1 (ASXL transcriptional regulator 1)
- CTNNBL1 (catenin beta like 1)
- CYP27A1 (cytochrome P450 family 27 subfamily A member 1)
- DIDO1 (death inducer-obliterator 1)
- DNTTIP1 (deoxynucleotidyltransferase terminal interacting protein 1)
- DYNLRB1 (dynein light chain roadblock-type 1)
- EIF6 (eukaryotic translation initiation factor 6)
- FOXF2 (forkhead box F2)
- GNG4 (G protein subunit gamma 4)
- KCNK5 (potassium two pore domain channel subfamily K member 5)
- OIT3 (oncoprotein induced transcript 3)
- PLA2G12B (phospholipase A2 group XIIB)
- PLAGL2 (PLAG1 like zinc finger 2)
- POFUT1 (protein O-fucosyltransferase 1)
- SORBS1 (sorbin and SH3 domain containing 1)
- TNS3 (tensin 3)
- TSPAN18 (tetraspanin 18)
- WFDC1 (WAP four-disulfide core domain 1)
- YPEL1 (yippee like 1)
- ZSWIM3 (zinc finger SWIM-type containing 3)

Gene list: PMC9279158-41588 2022 1100 MOESM3 ESM.xlsx-Supplementary Table 4-Tian PIK3CA Mut DOWN PIK3CA
Study: PMC9279158
